# mitochondrial complex V (ATP synthase) deficiency nuclear type 4A

Organism: Mus musculus
Source: Alliance of Genome Resources disease annotations
Evidence codes: IEA electronic annotation

A mitochondrial complex V (ATP synthase) deficiency nuclear type 4 characterized by infantile onset of poor feeding and failure to thrive that may resolve spontaneously or progress to include developmental delay with impaired intellectual development and movement abnormalities that has material basis in autosomal dominant inheritance.

Associated genes (1):
- Atp5f1a (ATP synthase F1 subunit alpha): implicated via orthology, IEA based on ATP5F1A (Hsa)

Identifier: DOID:0070461
Synonyms: MC5DN4A
Parent terms: is a autosomal dominant disease; is a mitochondrial complex V (ATP synthase) deficiency nuclear type 4
